Organism: Rattus norvegicus
Source: Gene Ontology annotations
Aspect: biological process
Evidence codes: ISO sequence orthology

Genes annotated directly (1):
- Il17a (interleukin 17A): acts upstream of or within, ISO

GO term: positive regulation of interleukin-16 production
Any process that activates or increases the frequency, rate, or extent of interleukin-16 production.
Identifier: GO:0032739
Synonyms: positive regulation of IL-16 production; up regulation of interleukin-16 production; up-regulation of interleukin-16 production; upregulation of interleukin-16 production
Parent terms: is a positive regulation of cytokine production; is a regulation of interleukin-16 production
Regulates: positively regulates interleukin-16 production
